Organism: Homo sapiens
Source: Harmonizome dataset DISEASES Text-mining Gene-Disease Association Evidence Scores
Set type: disease
Association: gene-disease associations from automated text-mining of biomedical literature
Measurement: association by text-mining

Genes (76):
ANOS1, PROKR2, PROK2, FGFR1, GNRHR, FGF8, GNRH1, CHD7, NSMF, KISS1R, TAC3, TACR3, HS6ST1, STS, KRTAP9-3, FLRT3, PROP1, VCX2, HESX1, VCX3A, NR0B1, SEMA3A, IL17RD, VCX, FGF17,
NLGN4X, SPRY4, VCX3B, LHX3, IHH, TSHZ1, PCSK1, FEZF1, UMODL1, ARSL, SHOX, DUSP6, XG, FSHB, KISS1, RPS4Y1, EBF2, DLX5, ACSBG1, FGFR2, FN1, EMX1, SOX10, INSL3, ROBO3,
LEPR, SEMA7A, AMELY, FGF1, GPR143, EMX2, AMELX, PTER, PROK1, AMH, LEP, BMP5, ZFY, SPRY2, SEMA3F, FSHR, SPTA1, CKAP5, LIN28B, LHB, CHD1L, ANK1, NDN, GZMM, OTX2,
LHCGR

Gene set: kallmann syndrome
OMIM mapping confirmed by DO. [SN]. (Human Disease Ontology, DOID_3614)
